# RB1 (RB transcriptional corepressor 1) (part 2 of 3)

Organism: Homo sapiens
Source: TFLink, small- and large-scale evidence

Targets, continued:
GPRC5B GPRIN1 GPS1 GPS2 GPSM1 GPSM2 GPSM3 GPT2 GPX1 GPX4 GPX8 GRAMD1A GRAMD1B GRAMD1C GRAMD2B GRB2 GRB7 GRHL1 GRHPR GRIFIN GRIK4 GRIN1 GRIN2A GRIN3B GRINA
GRIPAP1 GRK2 GRK4 GRK5 GRK6 GRM1 GRM2 GRM8 GRN GRPEL1 GRPEL2 GRSF1 GRTP1 GSAP GSDMD GSE1 GSK3A GSK3B GSPT1 GSR GSS GSTA4 GSTCD GSTK1 GSTM4
GSTO1 GSTP1 GSTZ1 GSX1 GTF2A1 GTF2B GTF2E2 GTF2F1 GTF2F2 GTF2H1 GTF2H3 GTF2H4 GTF2H5 GTF2I GTF2IRD1 GTF3A GTF3C1 GTF3C2 GTF3C3 GTF3C4 GTF3C5 GTF3C6 GTPBP1 GTPBP10 GTPBP2
GTPBP3 GTPBP6 GTPBP8 GTSE1 GTSF1 GUCD1 GUCY1A2 GUCY1B1 GUF1 GUK1 GUSB GVQW3 GXYLT1 GYPC GYS1 GZF1 H1-10 H1-2 H1-4 H1-5 H2AC11 H2AC12 H2AC20 H2AC21 H2AC25
H2AC6 H2AX H2AZ1 H2AZ2 H2BC11 H2BC12 H2BC13 H2BC15 H2BC17 H2BC18 H2BC21 H2BC26 H2BC4 H2BC5 H2BC9 H3-3A H3C1 H4C1 H6PD HABP4 HACD1 HACD2 HACD3 HACE1 HACL1
HACL2 HADH HADHA HADHB HAGH HAGHL HAND2 HAPLN1 HAPLN3 HAPSTR1 HARBI1 HARS2 HAS3 HASPIN HAT1 HAUS1 HAUS2 HAUS3 HAUS4 HAUS5 HAUS7 HAUS8 HAVCR1 HAVCR2 HAX1
HBEGF HBP1 HBQ1 HBS1L HCCS HCFC1 HCFC1R1 HCFC2 HCN3 HDAC1 HDAC10 HDAC11 HDAC2 HDAC3 HDAC4 HDAC5 HDAC6 HDAC7 HDAC8 HDGF HDGFL2 HDGFL3 HDHD2 HDHD3 HDHD5
HDIP1 HDLBP HEATR1 HEATR4 HEATR5A HEATR5B HEATR6 HEBP1 HEBP2 HECA HECTD1 HECTD3 HECTD4 HECW2 HELB HELLS HELQ HELZ HEMGN HEMK1 HEMK2 HERC1 HERC3 HERC4 HERPUD1
HERPUD2 HES1 HES2 HES4 HES7 HESX1 HEXA HEXB HEXD HEXIM1 HEXIM2 HEY2 HEYL HFM1 HGD HGFAC HGH1 HGS HGSNAT HHAT HHEX HIBADH HIBCH HIC1 HIF1A
HIF1AN HIGD1A HIGD2A HIGD2B HIKESHI HILPDA HINFP HINT2 HINT3 HIP1 HIP1R HIPK1 HIPK2 HIPK3 HIRA HIRIP3 HIVEP1 HIVEP3 HJURP HJV HK1 HK2 HLA-DMA HLCS HLF
HLTF HLX HM13 HMBOX1 HMBS HMCES HMCN1 HMG20A HMG20B HMGA1 HMGA2 HMGB1 HMGB2 HMGB3 HMGCL HMGCR HMGCS1 HMGN1 HMGN2 HMGN4 HMGXB4 HMMR HMOX2 HMSD HMX3
HNF4G HNRNPA0 HNRNPA1 HNRNPA2B1 HNRNPA3 HNRNPAB HNRNPC HNRNPD HNRNPDL HNRNPF HNRNPH1 HNRNPH3 HNRNPK HNRNPL HNRNPLL HNRNPM HNRNPR HNRNPU HNRNPUL1 HNRNPUL2 HNRNPUL2-BSCL2 HOMER1 HOMER2 HOMEZ HOOK2
HOOK3 HOXA13 HOXA4 HOXA5 HOXA6 HOXB2 HOXB3 HOXB4 HOXB5 HOXB6 HOXB9 HOXC10 HOXC13 HOXC5 HOXC6 HOXD12 HOXD8 HP1BP3 HPCA HPCAL1 HPDL HPF1 HPGD HPN HPRT1
HPS1 HPS3 HPS4 HPS5 HPX HRAS HRH1 HRK HROB HS1BP3 HS2ST1 HS6ST1 HSBP1 HSCB HSD11B1L HSD11B2 HSD17B11 HSD17B12 HSD17B6 HSD17B8 HSD3B7 HSDL1 HSDL2 HSF2 HSF2BP
HSF4 HSP90AA1 HSP90AB1 HSP90B1 HSPA12A HSPA14 HSPA1A HSPA1B HSPA1L HSPA2 HSPA4 HSPA4L HSPA5 HSPA6 HSPA8 HSPA9 HSPB1 HSPB6 HSPB8 HSPB9 HSPBAP1 HSPBP1 HSPD1 HSPE1 HSPE1-MOB4
HSPG2 HSPH1 HTATIP2 HTATSF1 HTD2 HTR1E HTR5A HTRA2 HTT HUNK HUS1 HYAL1 HYAL2 HYAL3 HYCC1 HYCC2 HYKK HYLS1 HYOU1 IAH1 IARS1 IBA57 IBTK ICA1 ICA1L
ICAM1 ICAM3 ICAM5 ICE1 ICE2 ICMT ID1 ID2 ID4 IDE IDH1 IDH2 IDH3A IDH3B IDI1 IDNK IDS IDUA IER2 IER3 IER3IP1 IER5 IER5L IFFO1 IFFO2
IFI16 IFI27L1 IFI35 IFI6 IFIH1 IFITM10 IFITM3 IFNAR1 IFNAR2 IFNGR1 IFNGR2 IFRD1 IFRD2 IFT122 IFT140 IFT172 IFT20 IFT22 IFT25 IFT27 IFT38 IFT43 IFT46 IFT52 IFT54
IFT56 IFT57 IFT70A IFT70B IFT80 IFT88 IFTAP IGBP1 IGF1 IGF1R IGF2BP1 IGF2BP2 IGF2BP3 IGF2R IGFBP3 IGFBP4 IGFBP6 IGFBP7 IGFL4 IGFLR1 IGHMBP2 IGKV6D-41 IGLV1-36 IGLV1-40 IGLV1-44
IGLV1-47 IGLV1-51 IGLV11-55 IGLV2-33 IGLV3-10 IGLV3-12 IGLV3-19 IGLV3-21 IGLV3-27 IGLV3-32 IGLV4-69 IGLV6-57 IGLV9-49 IGSF22 IGSF3 IGSF9 IGSF9B IKBIP IKBKB IKBKE IKBKG IKZF2 IKZF3 IKZF4 IKZF5
IL10RA IL11 IL11RA IL12A IL12B IL13RA1 IL17C IL17RA IL17RB IL17RC IL17RD IL18R1 IL19 IL1R1 IL1RAP IL20RA IL23A IL27RA IL31RA IL32 IL34 IL40 IL4I1 IL4R IL5
IL5RA IL6R IL6ST ILDR2 ILF2 ILF3 ILK ILKAP ILRUN IMMP1L IMMP2L IMMT IMP3 IMP4 IMPA2 IMPACT IMPDH1 IMPDH2 IMPG1 INAFM1 INAFM2 INAVA INCA1 INCENP ING1
ING2 ING3 ING4 ING5 INIP INKA1 INKA2 INMT INMT-MINDY4 INO80 INO80B INO80B-WBP1 INO80C INO80D INO80E INPP4A INPP5A INPP5B INPP5E INPP5F INPP5K INPPL1 INSIG1 INSM1 INSM2
INSR INSRR INSYN2B INTS1 INTS10 INTS11 INTS12 INTS14 INTS15 INTS2 INTS3 INTS4 INTS5 INTS6 INTS7 INTS8 INTS9 INTU INVS IP6K1 IP6K2 IPO11 IPO13 IPO4 IPO5
IPO7 IPO8 IPO9 IPPK IQANK1 IQCB1 IQCC IQCE IQCH IQCK IQCN IQGAP1 IQGAP2 IQGAP3 IQSEC1 IQSEC3 IRAK1 IRAK1BP1 IRAK2 IRAK4 IRF1 IRF2BP1 IRF2BP2 IRF2BPL IRF3
IRF7 IRF8 IRF9 IRGQ IRS2 IRX5 ISCA1 ISCU ISG15 ISG20L2 ISL2 ISLR2 ISOC1 ISOC2 IST1 ISY1 ISYNA1 ITCH ITGA2B ITGA3 ITGA5 ITGA6 ITGA7 ITGA9 ITGAE
ITGAV ITGAX ITGB1 ITGB1BP1 ITGB2 ITGB3BP ITGB4 ITGB5 ITGB8 ITK ITLN2 ITM2C ITPK1 ITPKA ITPKC ITPR1 ITPR2 ITPR3 ITPRIPL1 ITSN1 ITSN2 IVNS1ABP IWS1 IZUMO1R IZUMO4
JADE1 JADE2 JADE3 JAG1 JAG2 JAGN1 JAK1 JAK2 JAKMIP1 JAM3 JARID2 JKAMP JMJD1C JMJD4 JMJD6 JMJD7 JMJD8 JMY JOSD1 JOSD2 JPT1 JPT2 JRKL JSRP1 JTB
JUN JUNB JUND JUP KANK1 KANK2 KANK3 KANSL1 KANSL1L KANSL2 KANSL3 KANTR KARS1 KASH5 KAT14 KAT2A KAT2B KAT5 KAT6A KAT6B KAT7 KAT8 KATNA1 KATNAL1 KATNAL2
KATNB1 KATNBL1 KATNIP KAZALD1 KAZN KBTBD11 KBTBD12 KBTBD2 KBTBD4 KBTBD6 KBTBD7 KBTBD8 KCMF1 KCNA7 KCNAB2 KCNAB3 KCNB1 KCNC3 KCNC4 KCND2 KCNG3 KCNH1 KCNH2 KCNH4 KCNH6
KCNIP2 KCNIP3 KCNJ11 KCNJ2 KCNJ4 KCNJ5 KCNJ6 KCNK12 KCNK5 KCNMA1 KCNMB4 KCNN1 KCNQ2 KCNS2 KCNS3 KCNT1 KCP KCTD10 KCTD11 KCTD13 KCTD14 KCTD15 KCTD16 KCTD17 KCTD18
KCTD19 KCTD20 KCTD21 KCTD3 KCTD5 KCTD6 KCTD7 KCTD9 KDELR1 KDELR2 KDELR3 KDF1 KDM1A KDM1B KDM2A KDM2B KDM3A KDM3B KDM4A KDM4B KDM4C KDM4D KDM5A KDM5B KDM5C
KDM6A KDM6B KDM7A KDM8 KDSR KEAP1 KHDC1 KHDC4 KHDRBS1 KHDRBS3 KHK KHNYN KHSRP KIAA0040 KIAA0232 KIAA0319 KIAA0319L KIAA0513 KIAA0586 KIAA0753 KIAA0825 KIAA0930 KIAA1143 KIAA1191 KIAA1217
KIAA1328 KIAA1549 KIAA1586 KIAA1671 KIAA1958 KIAA2013 KICS2 KIDINS220 KIF11 KIF13A KIF13B KIF14 KIF15 KIF16B KIF18A KIF18B KIF1B KIF1C KIF20B KIF21A KIF21B KIF22 KIF23 KIF26A KIF27
KIF2A KIF2C KIF3A KIF3B KIF3C KIF4A KIFAP3 KIFBP KIFC1 KIFC2 KIFC3 KIN KIRREL1 KIRREL2 KIRREL3 KISS1R KITLG KLC2 KLC4 KLF10 KLF11 KLF13 KLF15 KLF16 KLF2
KLF4 KLF5 KLF6 KLF7 KLHDC10 KLHDC2 KLHDC3 KLHDC4 KLHDC8B KLHL11 KLHL12 KLHL17 KLHL18 KLHL20 KLHL21 KLHL22 KLHL23 KLHL24 KLHL25 KLHL26 KLHL27 KLHL28 KLHL32 KLHL36 KLHL42
KLHL5 KLHL7 KLHL8 KLHL9 KLK2 KLK8 KLRD1 KLRG1 KLRG2 KMO KMT2A KMT2B KMT2C KMT2D KMT2E KMT5A KMT5B KMT5C KNL1 KNOP1 KNSTRN KNTC1 KPNA1 KPNA2 KPNA3
KPNA4 KPNA5 KPNA6 KPNB1 KPTN KRABD3 KRABD4 KRAS KRCC1 KREMEN1 KREMEN2 KRI1 KRR1 KRT10 KRT10-AS1 KRT19 KRT8 KRT80 KRTAP2-3 KRTAP2-4 KRTAP4-2 KRTAP4-6 KRTAP5-10 KRTCAP2 KRTDAP
KSR1 KTI12 KXD1 KYAT1 KYAT3 L1CAM L2HGDH L3HYPDH L3MBTL1 L3MBTL2 LACTB LACTB2 LAMA3 LAMA4 LAMA5 LAMB1 LAMB2 LAMB3 LAMC1 LAMP1 LAMTOR1 LAMTOR2 LAMTOR4 LAMTOR5 LANCL1
LANCL2 LAP3 LAPTM4A LARGE1 LARP1 LARP1B LARP4 LARP4B LARP7 LARS2 LAS1L LASP1 LATS1 LATS2 LAX1 LBH LBHD1 LBR LBX2 LCA5L LCE2A LCLAT1 LCMT1 LCN12 LCN8
LCOR LCORL LCP1 LDAF1 LDAH LDB1 LDHA LDHB LDLR LDLRAD1 LDLRAD3 LDLRAP1 LEKR1 LEMD2 LEMD3 LENG1 LENG8 LEO1 LEPR LEPROT LEPROTL1 LETM1 LETM2 LETMD1 LFNG
LGALS1 LGALS3BP LGALS8 LGI4 LGR4 LHFPL1 LHFPL2 LHFPL4 LHFPL5 LHFPL6 LHPP LHX2 LHX4 LIAS LIAT1 LIFR LIG1 LIG3 LIG4 LIMA1 LIMCH1 LIMD1 LIMK1 LIMK2 LIMS1
LIMS2 LIN28A LIN52 LIN54 LIN7B LIN9 LINC03040 LINGO1 LIPA LIPE LIPT1 LITAFD LIX1L LLGL1 LLGL2 LLPH LMAN1 LMAN2 LMAN2L LMBR1 LMBR1L LMBRD1 LMBRD2 LMCD1 LMF1
LMF2 LMNA LMNB1 LMNB2 LMNTD2 LMO1 LMO4 LMOD1 LMTK2 LNP1 LNPEP LNPK LNX1 LNX2 LOC102723971 LOC102724159 LOC112694756 LOC402624 LOC730098 LONP1 LONP2 LONRF1 LOX LOXL3 LPAR1
LPCAT1 LPCAT2 LPCAT3 LPCAT4 LPGAT1 LPIN1 LPIN2 LPIN3 LPXN LRAT LRATD1 LRATD2 LRBA LRCH1 LRCH3 LRCH4 LRCOL1 LRFN3 LRFN4 LRGUK LRIG1 LRIG2 LRIG3 LRMDA LRP1
LRP10 LRP11 LRP12 LRP2 LRP2BP LRP3 LRP5L LRP6 LRPAP1 LRPPRC LRR1 LRRC14 LRRC20 LRRC23 LRRC24 LRRC27 LRRC28 LRRC34 LRRC37A3 LRRC37B LRRC4 LRRC40 LRRC41 LRRC42 LRRC45
LRRC46 LRRC47 LRRC49 LRRC56 LRRC57 LRRC58 LRRC59 LRRC63 LRRC71 LRRC73 LRRC74B LRRC75A LRRC75B LRRC8A LRRC8B LRRC8C LRRC8E LRRC9 LRRCC1 LRRFIP1 LRRFIP2 LRRIQ3 LRRK1 LRSAM1 LRTOMT
LRWD1 LSG1 LSM1 LSM10 LSM11 LSM12 LSM14A LSM14B LSM2 LSM3 LSM4 LSM5 LSM6 LSM7 LSM8 LSP1 LSR LTA4H LTAP1 LTB4R LTBP1 LTBP2 LTBP3 LTBP4 LTN1
LTO1 LUC7L LUC7L2 LUC7L3 LURAP1 LUZP1 LXN LY6G6F LY6K LYL1 LYN LYNX1 LYPD3 LYPD5 LYPD6 LYPLA1 LYPLA2 LYPLAL1 LYRM1 LYRM2 LYRM4 LYRM7 LYRM9 LYSET LYSMD1
LYSMD2 LYSMD3 LYST LZIC LZTR1 LZTS1 LZTS2 LZTS3 M1AP M6PR MACF1 MACIR MACO1 MACROD1 MACROH2A1 MAD1L1 MAD2L1 MAD2L1BP MAD2L2 MADCAM1 MADD MAEA MAEL MAF1 MAFA
MAFB MAFG MAFK MAGEB2 MAGED1 MAGEF1 MAGI1 MAGI3 MAGIX MAGOH MAGOHB MAIP1 MAJIN MAK MAK16 MALSU1 MALT1 MAMDC4 MAML1 MAML2 MAML3 MAMSTR MAN1A1 MAN1A2 MAN1B1
MAN1C1 MAN2A1 MAN2A2 MAN2B2 MAN2C1 MANBA MANBAL MANEA MANEAL MANF MANSC1 MAP1A MAP1LC3A MAP1LC3B MAP2 MAP2K1 MAP2K2 MAP2K3 MAP2K5 MAP2K6 MAP2K7 MAP3K10 MAP3K11 MAP3K12 MAP3K13
MAP3K14 MAP3K2 MAP3K20 MAP3K3 MAP3K4 MAP3K5 MAP3K6 MAP3K7 MAP3K7CL MAP3K8 MAP4 MAP4K1 MAP4K2 MAP4K4 MAP4K5 MAP7D1 MAP9 MAPDA MAPK1 MAPK11 MAPK13 MAPK14 MAPK1IP1L MAPK3 MAPK6
MAPK7 MAPK8 MAPK8IP2 MAPK8IP3 MAPK9 MAPKAP1 MAPKAPK3 MAPKAPK5 MAPKBP1 MAPRE2 MAPRE3 MAPT MARCHF10 MARCHF2 MARCHF3 MARCHF4 MARCHF5 MARCHF6 MARCHF7 MARCHF8 MARCKSL1 MARF1 MARK2 MARK3 MARK4
MARS1 MARVELD1 MASP2 MAST1 MAST2 MAST3 MAST4 MASTL MAT2A MAT2B MATCAP1 MATCAP2 MATN4 MATR3 MAU2 MAZ MB MBD1 MBD2 MBD3 MBD3L1 MBD4 MBD5 MBD6 MBIP
MBLAC2 MBNL1 MBOAT1 MBOAT2 MBOAT7 MBP MBTD1 MBTPS1 MBTPS2 MC1R MC4R MC5R MCAM MCAT MCC MCCC1 MCCC2 MCEE MCF2L2 MCFD2 MCIDAS MCL1 MCM10 MCM2 MCM3
MCM3AP MCM4 MCM5 MCM6 MCM7 MCM8 MCM9 MCMBP MCMDC2 MCOLN1 MCPH1 MCRIP1 MCRIP2 MCRS1 MCTS1 MCU MCUB MCUR1 MDC1 MDGA1 MDH1 MDH1B MDH2 MDK MDM2
MDM4 MDN1 MDP1 ME2 ME3 MEA1 MEAF6 MEAK7 MECOM MECP2 MECR MED1 MED10 MED12 MED12L MED13 MED13L MED14 MED15 MED16 MED17 MED18 MED19 MED20 MED21
MED22 MED23 MED24 MED26 MED27 MED28 MED29 MED30 MED31 MED4 MED6 MED7 MED8 MED9 MEF2A MEF2B MEF2D MEGF8 MEGF9 MEI1 MEIOB MEIS1 MEIS2 MELK MELTF
MEN1 MEOX2 MEPCE MERTK MESD MESP1 MEST MET METAP1 METAP1D METAP2 METRNL METTL1 METTL13 METTL15 METTL17 METTL18 METTL21A METTL22 METTL23 METTL25 METTL25B METTL26 METTL27 METTL2A
METTL2B METTL3 METTL4 METTL5 METTL6 METTL8 METTL9 MEX3A MEX3B MEX3C MEX3D MFAP1 MFAP3 MFAP3L MFF MFGE8 MFHAS1 MFN1 MFN2 MFNG MFSD1 MFSD11 MFSD12 MFSD2A MGAT1
MGAT2 MGAT3 MGAT4B MGAT5 MGAT5B MGME1 MGP MGRN1 MGST1 MGST3 MIA2 MIA3 MIB1 MIB2 MICAL1 MICAL3 MICALL1 MICALL2 MICB MICOS10 MICOS10-NBL1 MICOS13 MICU1 MICU2 MID1
MIDEAS MIDN MIEF2 MIEN1 MIER1 MIER2 MIER3 MIF4GD MIGA1 MIGA2 MIIP MIMS1 MIMS2 MINDY1 MINDY2 MINDY3 MINDY4 MINK1 MINPP1 MIOS MIPEP MIS12 MIS18A MIS18BP1 MISFA
MISO1 MISP3 MITD1 MITF MIX23 MKI67 MKKS MKLN1 MKNK1 MKNK2 MKRN1 MKRN2 MKRN3 MKX MLEC MLF1 MLF2 MLH1 MLH3 MLLT1 MLLT10 MLLT3 MLLT6 MLST8 MLX
MLXIP MLXIPL MLYCD MMAB MMACHC MMADHC MMD MME MMP10 MMP11 MMP16 MMP17 MMP19 MMP24OS MMS19 MMS22L MMUT MN1 MNAT1 MND1 MNMIP1 MNS1 MNT MNX1 MOB1A
MOB3A MOB3C MOB4 MOCOS MOCS2 MOCS3 MOGS MOK MON1A MON1B MORC2 MORC3 MORF4L1 MORF4L2 MORN1 MORN5 MOSPD2 MPC1 MPC2 MPDU1 MPDZ MPG MPHOSPH10 MPHOSPH6 MPHOSPH8
MPHOSPH9 MPI MPLKIP MPND MPP2 MPP3 MPPE1 MPRIP MPV17L2 MPZL3 MRAP2 MRAS MRC2 MRE11 MRFAP1 MRFAP1L1 MRGBP MRGPRF MRM1 MRM2 MRM3 MRNIP MRO MROH1 MROH5
MROH6 MROH8 MRPL1 MRPL10 MRPL11 MRPL12 MRPL13 MRPL14 MRPL15 MRPL16 MRPL17 MRPL18 MRPL19 MRPL2 MRPL20 MRPL21 MRPL24 MRPL27 MRPL28 MRPL3 MRPL30 MRPL32 MRPL33 MRPL34 MRPL35
MRPL36 MRPL37 MRPL38 MRPL39 MRPL4 MRPL40 MRPL42 MRPL43 MRPL44 MRPL45 MRPL46 MRPL47 MRPL48 MRPL49 MRPL50 MRPL51 MRPL52 MRPL54 MRPL55 MRPL57 MRPL58 MRPS10 MRPS11 MRPS12 MRPS14
MRPS15 MRPS16 MRPS17 MRPS18A MRPS18B MRPS18C MRPS2 MRPS21 MRPS23 MRPS24 MRPS25 MRPS26 MRPS27 MRPS28 MRPS30 MRPS31 MRPS34 MRPS35 MRPS5 MRPS6 MRPS7 MRS2 MRTFA MRTFB MRTO4
MS4A6E MSANTD2 MSANTD3 MSC MSH2 MSH3 MSH4 MSH5 MSH6 MSI2 MSL1 MSL2 MSL3 MSMO1 MSMP MSN MST1R MSTO1 MSX1 MSX2 MT-ATP6 MT-ATP8 MT1X MT2A MTA1
MTA2 MTA3 MTAP MTARC2 MTBP MTCH1 MTCH2 MTCL1 MTCL2 MTCP1 MTDH MTERF1 MTERF2 MTERF3 MTERF4 MTF1 MTF2 MTFMT MTFP1 MTFR1 MTFR2 MTG1 MTG2 MTHFD1 MTHFD1L
MTHFD2 MTHFD2L MTHFR MTHFS MTHFSD MTIF2 MTIF3 MTLN MTMR10 MTMR12 MTMR14 MTMR2 MTMR4 MTMR9 MTNAP1 MTO1 MTOR MTPAP MTPN MTR MTRES1 MTREX MTRF1 MTRF1L MTRFR
MTRR MTSS1 MTSS2 MTTP MTURN MTUS2 MTX1 MTX2 MTX3 MUC1 MUCL1 MUL1 MUS81 MUTYH MVB12A MVD MVK MXD1 MXD3 MXD4 MXI1 MXRA7 MXRA8 MYADM MYB
MYBBP1A MYBL1 MYBL2 MYC MYCBP MYCBP2 MYCL MYCN MYD88 MYDGF MYG1 MYH10 MYH11 MYH9 MYL11 MYL12A MYL12B MYL5 MYL6 MYL6B MYLIP MYLK MYNN MYO18A MYO18B
MYO19 MYO1C MYO1D MYO1E MYO1F MYO5A MYO5B MYO7A MYO9A MYO9B MYOCD MYOM3 MYORG MYPOP MYRF MYRIP MYSM1 MYT1 MZF1 MZT1 MZT2A MZT2B N4BP1 N4BP2 N4BP3
NAA10 NAA15 NAA16 NAA20 NAA25 NAA35 NAA38 NAA40 NAA50 NAA60 NAA80 NAAA NAALAD2 NAALADL2 NAB1 NAB2 NABP1 NABP2 NACA NACA2 NACC1 NADK NADK2 NAE1 NAF1
NAGA NAGK NAGLU NAGPA NAIF1 NAMPT NANOS1 NANOS3 NANP NANS NAP1L1 NAP1L4 NAPA NAPEPLD NAPG NAPRT NARF NARS1 NASP NAT10 NAT14 NAT9 NATD1 NAV2 NAXE
NBDY NBEAL1 NBEAL2 NBL1 NBN NBPF1 NBPF11 NBPF12 NBPF15 NBPF3 NBPF9 NBR1 NCAPD2 NCAPD3 NCAPG NCAPG2 NCAPH NCAPH2 NCBP1 NCBP2 NCBP2AS2 NCBP2L NCBP3 NCDN NCEH1
NCF2 NCK1 NCK2 NCKAP1L NCKAP5L NCKIPSD NCOA1 NCOA2 NCOA3 NCOA4 NCOA5 NCOA7 NCOR2 NCR3 NCR3LG1 NCSTN NDC1 NDC80 NDE1 NDFIP1 NDFIP2 NDOR1 NDRG1 NDRG2 NDRG3
NDST1 NDST2 NDST3 NDUFA10 NDUFA11 NDUFA12 NDUFA13 NDUFA2 NDUFA3 NDUFA6 NDUFA7 NDUFA8 NDUFA9 NDUFAB1 NDUFAF1 NDUFAF2 NDUFAF4 NDUFAF5 NDUFAF6 NDUFAF7 NDUFAF8 NDUFB1 NDUFB10 NDUFB2 NDUFB3
NDUFB4 NDUFB5 NDUFB6 NDUFB7 NDUFB8 NDUFB9 NDUFC1 NDUFC2 NDUFC2-KCTD14 NDUFS1 NDUFS2 NDUFS3 NDUFS4 NDUFS5 NDUFS6 NDUFS7 NDUFS8 NDUFV1 NDUFV2 NDUFV3 NECAB2 NECAB3 NECAP1 NECAP2 NECTIN1
NECTIN2 NECTIN3 NEDD1 NEDD4 NEDD4L NEDD8 NEDD8-MDP1 NEK1 NEK10 NEK11 NEK2 NEK3 NEK4 NEK5 NEK6 NEK7 NEK8 NEK9 NELFA NELFB NELFCD NELFE NEMF NEMP1 NEMP2
NENF NEO1 NES NET1 NETO2 NEU1 NEURL1B NEURL2 NEURL3 NEURL4 NF1 NF2 NFASC NFAT5 NFATC2 NFATC2IP NFATC3 NFATC4 NFE2L1 NFE2L2 NFE2L3 NFIA NFIB NFIC NFIL3
NFIX NFKB1 NFKB2 NFKBIA NFKBIB NFKBID NFKBIE NFKBIL1 NFKBIZ NFRKB NFS1 NFU1 NFX1 NFXL1 NFYA NFYB NFYC NGDN NGEF NGF NGFR NGLY1 NGRN NHEJ1 NHERF1
NHERF2 NHLRC2 NHLRC3 NHP2 NHSL1 NHSL3 NIBAN1 NIBAN2 NIBAN3 NICN1 NICOL1 NID1 NIF3L1 NIFK NINJ1 NIP7 NIPA1 NIPA2 NIPAL1 NIPAL3 NIPBL NIPSNAP2 NIPSNAP3A NIPSNAP3B NISCH
NIT1 NIT2 NKAIN1 NKAIN2 NKAIN4 NKAP NKAPD1 NKD2 NKIRAS1 NKIRAS2 NKPD1 NKTR NKX3-1 NKX3-2 NLE1 NLGN2 NLK NLN NLRC5 NLRP14 NLRX1 NMD3 NME1 NME2 NME3
NME4 NME6 NME7 NME9 NMNAT1 NMRAL1 NMT1 NMT2 NMUR1 NOA1 NOB1 NOC2L NOC3L NOC4L NOCT NOD1 NOG NOL10 NOL11 NOL12 NOL3 NOL4L NOL6 NOL7 NOL8
NOL9 NOLC1 NOM1 NOMO3 NONO NOP10 NOP14 NOP16 NOP53 NOP56 NOP58 NOP9 NOPCHAP1 NOS3 NOSIP NOTCH1 NOTUM NOX5 NOXA1 NOXO1 NPAS1 NPAS3 NPAT NPC1 NPC2
NPDC1 NPEPPS NPFF NPHP1 NPHP4 NPHS1 NPLOC4 NPM1 NPM3 NPPB NPR1 NPR3 NPRL2 NPRL3 NPTN NPTX1 NPTXR NPW NQO1 NQO2 NR1D1 NR1D2 NR1H2 NR1H3 NR1H4
NR1I2 NR2C1 NR2C2 NR2C2AP NR2E3 NR2F2 NR2F6 NR3C1 NR3C2 NR4A1 NR4A2 NR4A3 NR5A2 NR6A1 NRARP NRAS NRBF2 NRBP1 NRBP2 NRDC NRDE2 NREP NRF1 NRG1 NRG4
NRGN NRIP1 NRN1L NRP1 NRP2 NRROS NRTN NRXN2 NRXN3 NSA2 NSD1 NSD2 NSD3 NSFL1C NSG2 NSL1 NSMAF NSMCE1 NSMCE2 NSMCE3 NSMCE4A NSMF NSRP1 NSUN2 NSUN3
NSUN4 NSUN5 NSUN6 NT5C NT5C1A NT5C3A NT5DC1 NT5DC3 NT5E NT5M NTAN1 NTAQ1 NTHL1 NTM NTMT1 NTN4 NTNG2 NTPCR NTRK1 NUAK1 NUAK2 NUB1 NUBP1 NUBP2 NUBPL
NUCB1 NUCB2 NUCKS1 NUCLEOLIN NUDC NUDCD1 NUDCD2 NUDCD3 NUDT1 NUDT16 NUDT16L1 NUDT17 NUDT18 NUDT19 NUDT2 NUDT21 NUDT22 NUDT3 NUDT4 NUDT4B NUDT5 NUDT6 NUDT8 NUDT9 NUF2
NUFIP1 NUFIP2 NUMA1 NUMBL NUP107 NUP133 NUP153 NUP155 NUP160 NUP188 NUP205 NUP210 NUP214 NUP35 NUP37 NUP42 NUP43 NUP50 NUP54 NUP58 NUP62 NUP85 NUP88 NUP93 NUP98
NUPR1 NUS1 NUSAP1 NUTF2 NUTM1 NVL NXF1 NXN NXPE3 NXPH3 NXT1 NXT2 NYAP1 OARD1 OAS3 OAT OAZ1 OBI1 OBSCN-AS1 OBSL1 OCEL1 OCIAD1 OCRL ODAD1 ODAD3
ODAD4 ODC1 ODF2 ODR4 OFD1 OGA OGDH OGDHL OGFOD1 OGFOD2 OGFOD3 OGFR OGFRL1 OGG1 OGT OIP5 OLA1 OLFM2 OMA1 ONECUT1 ONECUT2 OPA1 OPHN1 OPN3 OPRL1
OPTN OR51D1 ORAI1 ORAI2 ORC1 ORC2 ORC3 ORC4 ORC5 ORC6 ORMDL1 ORMDL2 ORMDL3 OS9 OSBP2 OSBPL10 OSBPL11 OSBPL1A OSBPL2 OSBPL5 OSBPL6 OSBPL7 OSBPL8 OSCAR OSCP1
OSER1 OSGEP OSGEPL1 OSGIN1 OSGIN2 OSMR OSR1 OSR2 OST4 OSTC OSTM1 OTOP2 OTUB2 OTUD1 OTUD3 OTUD4 OTUD6B OTUD7A OTUD7B OTULIN OTX1 OVCA2 OXA1L OXCT1 OXGR1
OXLD1 OXNAD1 OXSM OXSR1 OXTR P2RX4 P2RX6 P3H1 P3H2 P3H3 P3H4 P4HA1 P4HA2 P4HA3 P4HB PA2G4 PAAF1 PAAT PABIR1 PABIR2 PABPC1 PABPC4 PABPN1 PACC1 PACRG
PACRGL PACS1 PACS2 PACSIN1 PACSIN2 PACSIN3 PAF1 PAFAH1B1 PAFAH1B2 PAFAH1B3 PAFAH2 PAH PAICS PAIP2 PAIP2B PAK1 PAK1IP1 PAK4 PALB2 PALLD PALM2AKAP2 PALM3 PALS1 PALS2 PAM
PAM16 PAN2 PAN3 PANK1 PANK2 PANK3 PANK4 PANO1 PANX1 PAOX PAPOLA PAPSS1 PAQR3 PAQR4 PAQR8 PAQR9 PARD6A PARD6B PARG PARK7 PARL PARN PARP1 PARP10 PARP11
PARP12 PARP14 PARP16 PARP2 PARP3 PARP4 PARP6 PARPBP PARS2 PASK PATL1 PATL2 PATZ1 PAWR PAXBP1 PAXIP1 PAXX PBK PBRM1 PBX1 PBX2 PBX3 PBX4 PC PCBD1
PCBD2 PCBP1 PCBP2 PCBP3 PCBP4 PCCA PCCB PCDH1 PCDH7 PCDH9 PCDHGA10 PCDHGA11 PCDHGA2 PCDHGC3 PCED1A PCF11 PCGF2 PCGF3 PCGF5 PCGF6 PCID2 PCIF1 PCK2 PCLAF PCM1
PCMT1 PCMTD2 PCNA PCNP PCNT PCNX1 PCNX3 PCNX4 PCOLCE PCP4 PCSK1 PCSK4 PCSK6 PCSK7 PCSK9 PCTP PCYOX1 PCYOX1L PCYT1A PCYT2 PDAP1 PDCD10 PDCD11 PDCD2 PDCD2L
PDCD4 PDCD5 PDCD6 PDCD7 PDCL PDCL3 PDE11A PDE12 PDE2A PDE3B PDE4A PDE4C PDE4DIP PDE5A PDE6D PDE7A PDE8A PDF PDGFA PDGFB PDGFRA PDHA1 PDHX PDIA3 PDIA4
PDIA5 PDIA6 PDIK1L PDK1 PDK2 PDK3 PDK4 PDLIM1 PDLIM3 PDLIM7 PDP1 PDP2 PDPK1 PDPR PDRG1 PDS5A PDS5B PDSS1 PDSS2 PDXDC1 PDXK PDXP PDZD11 PDZD2 PDZD7
PDZD8 PDZD9 PDZK1IP1 PEAK1 PEAR1 PEBP4 PECR PEDS1 PEDS1-UBE2V1 PEF1 PELI1 PELI3 PELP1 PEMT PER2 PER3 PES1 PET100 PET117 PEX1 PEX10 PEX11A PEX11G PEX12 PEX13
PEX14 PEX16 PEX19 PEX2 PEX26 PEX3 PEX39 PEX7 PFAS PFDN1 PFDN2 PFDN4 PFDN5 PFDN6 PFKFB3 PFKFB4 PFKL PFKM PFKP PFN1 PFN2 PFN4 PGAM1 PGAM5 PGAP1
PGAP2 PGAP3 PGAP4 PGAP6 PGBD1 PGBD2 PGBD4 PGBD5 PGD PGF PGGT1B PGK1 PGLS PGM1 PGM2 PGM2L1 PGP PGPEP1 PGRMC2 PGS1 PHACTR2 PHACTR4 PHAF1 PHAX PHB1
PHB2 PHC1 PHC2 PHC3 PHETA1 PHF1 PHF10 PHF11 PHF12 PHF13 PHF14 PHF19 PHF2 PHF20 PHF20L1 PHF21A PHF23 PHF3 PHF5A PHF6 PHF7 PHF8 PHGDH PHIP PHKA1
PHKA2 PHKB PHKG1 PHKG2 PHLDA1 PHLDA2 PHLDA3 PHLDB1 PHLPP1 PHLPP2 PHOSPHO1 PHOSPHO2 PHPT1 PHRF1 PHTF1 PHTF2 PHYH PI4K2A PI4K2B PI4KA PI4KB PIANP PIAS1 PIAS2 PIAS3
PIAS4 PIBF1 PICALM PICK1 PIDD1 PIERCE1 PIERCE2 PIEZO1 PIEZO2 PIF1 PIGA PIGB PIGBOS1 PIGC PIGF PIGG PIGH PIGL PIGM PIGN PIGO PIGP PIGQ PIGT PIGU
PIGV PIGW PIGX PIGY PIGZ PIH1D1 PIH1D2 PIK3C2A PIK3C2B PIK3C3 PIK3CA PIK3CB PIK3IP1 PIK3R1 PIK3R2 PIK3R3 PIK3R4 PIKFYVE PIM1 PIM2 PIM3 PIMREG PIN1 PIN4 PINK1
PINLYP PINX1 PIP4K2A PIP4K2B PIP4K2C PIP4P1 PIP4P2 PIP5K1A PIP5K1B PIP5KL1 PIPOX PIR PISD PITHD1 PITPNC1 PITPNM1 PITPNM2 PITRM1 PITX1 PITX3 PIWIL2 PJA2 PJVK PKD1 PKD2
PKD2L2 PKDCC PKIG PKM PKMYT1 PKN1 PKN2 PKN3 PKNOX1 PKP4 PLA2G12A PLA2G15 PLA2G4B PLA2G4C PLA2G4D PLA2G6 PLAAT3 PLAC9 PLAG1 PLAGL2 PLAT PLAU PLAUR PLBD2 PLCB3
PLCD1 PLCD3 PLCE1 PLCG1 PLCG2 PLCH1 PLCL1 PLCXD1 PLCXD2 PLD1 PLD2 PLD3 PLD6 PLEC PLEKHA1 PLEKHA2 PLEKHA3 PLEKHA8 PLEKHB2 PLEKHF1 PLEKHF2 PLEKHG2 PLEKHG3 PLEKHG4 PLEKHG5
PLEKHG7 PLEKHH2 PLEKHH3 PLEKHJ1 PLEKHM1 PLEKHM2 PLEKHM3 PLEKHN1 PLEKHO1 PLGRKT PLIN5 PLK1 PLK2 PLK3 PLK4 PLLP PLOD1 PLOD3 PLPBP PLPP1 PLPP3 PLPP5 PLPP6 PLPPR3 PLRG1
PLS1 PLSCR1 PLSCR4 PLXDC1 PLXNA2 PLXNB1 PLXNC1 PM20D2 PMAIP1 PMEL PMEPA1 PMFBP1 PML PMM1 PMM2 PMP22 PMPCA PMPCB PMS1 PMS2 PMVK PNISR PNKD PNKP PNMT
PNN PNO1 PNP PNPLA2 PNPLA6 PNPLA7 PNPLA8 PNPO PNPT1 PNRC1 PNRC2 POC1A POC1B POC1B-GALNT4 POC5 PODNL1 PODXL POFUT1 POFUT2 POFUT3 POGK POGLUT1 POGLUT2 POGLUT3 POGZ
POLA1 POLA2 POLB POLD1 POLD2 POLD3 POLD4 POLDIP2 POLDIP3 POLE POLE2 POLE3 POLE4 POLG POLG2 POLH POLI POLK POLL POLM POLN POLQ POLR1A POLR1B POLR1C
POLR1D POLR1E POLR1F POLR1G POLR1H POLR2A POLR2B POLR2C POLR2D POLR2E POLR2F POLR2G POLR2H POLR2I POLR2J POLR2J2 POLR2K POLR2L POLR2M POLR3A POLR3B POLR3C POLR3D POLR3E POLR3F
POLR3G POLR3H POLR3K POLRMT POM121 POM121C POMGNT1 POMGNT2 POMK POMP POMT1 POMT2 POMZP3 POP1 POP4 POP5 POP7 POPDC1 POR PORCN POT1 POU2F1 POU2F2 POU2F3 POU3F1
POU3F2 POU4F2 POU6F1 PPA1 PPA2 PPAN PPARA PPARD PPARG PPARGC1B PPAT PPCDC PPCS PPDPF PPEF1 PPFIA1 PPFIA3 PPFIA4 PPFIBP1 PPHLN1 PPIA PPIB PPIC PPID PPIE
PPIF PPIG PPIH PPIL1 PPIL2 PPIL3 PPIL4 PPIL6 PPIP5K2 PPM1A PPM1B PPM1D PPM1E PPM1F PPM1G PPM1J PPM1L PPM1M PPME1 PPOX PPP1CA PPP1CB PPP1CC PPP1R10 PPP1R11
PPP1R12A PPP1R12B PPP1R12C PPP1R13B PPP1R13L PPP1R14A PPP1R14B PPP1R15B PPP1R16A PPP1R18 PPP1R21 PPP1R35 PPP1R37 PPP1R3B PPP1R3D PPP1R3E PPP1R3F PPP1R7 PPP1R8 PPP1R9B PPP2CA PPP2CB PPP2R1A PPP2R1B PPP2R2D
PPP2R3B PPP2R3C PPP2R5A PPP2R5B PPP2R5C PPP2R5D PPP2R5E PPP3CA PPP3CB PPP3CC PPP3R1 PPP4C PPP4R1 PPP4R2 PPP4R3A PPP4R3B PPP5C PPP5D1P PPP6C PPP6R1 PPP6R2 PPP6R3 PPRC1 PPT1 PPT2
PPTC7 PPWD1 PPY PQBP1 PRADC1 PRAM1 PRAME PRC1 PRCD PRCP PRDM1 PRDM10 PRDM15 PRDM16 PRDM2 PRDM4 PRDM5 PRDM6 PRDM8 PRDX1 PRDX2 PRDX5 PRDX6 PREB PRELID1
PRELID2 PRELID3A PRELID3B PREP PREPL PREX1 PREX2 PRH1 PRICKLE1 PRICKLE2 PRICKLE3 PRICKLE4 PRIM1 PRIM2 PRIMPOL PRKAA1 PRKAB1 PRKAB2 PRKACA PRKACB PRKAG2 PRKAR1A PRKAR1B PRKAR2B PRKCA
PRKCD PRKCE PRKCH PRKCI PRKCQ PRKCSH PRKCZ PRKD2 PRKDC PRKN PRKRA PRKRIP1 PRMT1 PRMT2 PRMT2IP PRMT3 PRMT5 PRMT6 PRMT7 PRMT9 PRND PRNP PRNT PROCA1 PROKR1
PRORP PROS1 PROSER1 PROSER2 PROSER3 PRP4K PRPF18 PRPF19 PRPF3 PRPF31 PRPF38A PRPF38B PRPF39 PRPF4 PRPF40A PRPF40B PRPF6 PRPS1 PRPS2 PRPSAP1 PRPSAP2 PRR11 PRR12 PRR13 PRR14
PRR14L PRR15 PRR16 PRR3 PRR4 PRR5 PRR5-ARHGAP8 PRR5L PRR7 PRRC1 PRRC2A PRRC2C PRRG2 PRRG4 PRRT1 PRRT2 PRRT3 PRSS27 PRSS35 PRSS45P PRSS48 PRSS50 PRSS56 PRTFDC1 PRTG
PRUNE1 PRUNE2 PRXL2B PRXL2C PSAP PSAT1 PSCA PSD PSENEN PSIP1 PSMA1 PSMA2 PSMA3 PSMA4 PSMA5 PSMA6 PSMA7 PSMB1 PSMB10 PSMB3 PSMB4 PSMB6 PSMB7 PSMB8 PSMB9
PSMC1 PSMC2 PSMC3 PSMC3IP PSMC4 PSMC5 PSMC6 PSMD1 PSMD11 PSMD12 PSMD13 PSMD14 PSMD3 PSMD4 PSMD5 PSMD6 PSMD7 PSMD8 PSMD9 PSME2 PSME3 PSME3IP1 PSMF1 PSMG2 PSMG4
PSORS1C1 PSPH PSRC1 PSTK PTAR1 PTBP1 PTBP2 PTBP3 PTCD1 PTCD2 PTCD3 PTCH1 PTCH2 PTCHD4 PTDSS1 PTDSS2 PTEN PTER PTGDS PTGER1 PTGER2 PTGER3 PTGER4 PTGES PTGES2
PTGES3 PTGES3L PTGFRN PTGIR PTGR1 PTGR2 PTGR3 PTH1R PTK2 PTK2B PTK6 PTK7 PTMA PTMS PTOV1 PTP4A1 PTP4A2 PTP4A3 PTPA PTPDC1 PTPMT1 PTPN1 PTPN11 PTPN12 PTPN14
PTPN18 PTPN2 PTPN21 PTPN23 PTPN4 PTPN6 PTPN7 PTPN9 PTPRA PTPRF PTPRG PTPRH PTPRJ PTPRK PTPRM PTPRN PTPRN2 PTPRS PTPRU PTRH1 PTRH2 PTRHD1 PTS PTTG1 PUDP
PUF60 PUM1 PUM2 PUM3 PURA PURB PURG PUS1 PUS10 PUS3 PUS7 PUS7L PUSL1 PVR PWP1 PWWP2A PWWP3A PXDC1 PXDN PXK PXMP2 PXN PXT1 PXYLP1 PYCR1
PYCR2 PYCR3 PYGB PYGL PYGM PYGO2 PYROXD1 PYROXD2 PYURF QARS1 QDPR QKI QNG1 QPCT QPCTL QRFPR QRICH1 QRSL1 QSER1 QSOX1 QSOX2 QTGAL QTMAN QTRT1 QTRT2
R3HCC1 R3HCC1L R3HDM1 R3HDM2 RAB10 RAB11A RAB11B RAB11FIP1 RAB11FIP2 RAB11FIP3 RAB11FIP4 RAB11FIP5 RAB12 RAB13 RAB14 RAB18 RAB1A RAB1B RAB21 RAB22A RAB23 RAB24 RAB26 RAB27A RAB27B
RAB28 RAB29 RAB2A RAB2B RAB30 RAB32 RAB33B RAB34 RAB35 RAB36 RAB37 RAB39A RAB3B RAB3C RAB3D RAB3GAP2 RAB3IL1 RAB3IP RAB40B RAB40C RAB42 RAB4A RAB4B RAB5A RAB5B
RAB5C RAB5IF RAB6A RAB6B RAB8A RAB9A RABAC1 RABEP1 RABEP2 RABEPK RABGAP1 RABGAP1L RABGEF1 RABGGTA RABGGTB RABIF RABL2B RABL3 RABL6 RAC1 RAC3 RACGAP1 RACK1 RAD1 RAD17
RAD18 RAD21 RAD23A RAD23B RAD51 RAD51AP1 RAD51B RAD51C RAD51D RAD52 RAD54B RAD54L RAD9A RAD9B RADIL RAE1 RAET1L RAF1 RAG1 RAI1 RAI14 RALBP1 RALGAPA1 RALGAPA2 RALGAPB
RALGDS RALGPS1 RALY RAMAC RAMP1 RAN RANBP1 RANBP10 RANBP2 RANBP3 RANBP6 RANBP9 RANGAP1 RANGRF RAP1A RAP1B RAP1GAP RAP1GDS1 RAP2A RAP2B RAPGEF1 RAPGEF3 RAPGEF5 RAPGEF6 RAPGEFL1
RAPH1 RARA RARRES1 RARRES2 RARS1 RARS2 RASA1 RASA3 RASAL1 RASAL2 RASD1 RASGEF1B RASGEF1C RASGRP1 RASGRP2 RASGRP3 RASIP1 RASL10B RASL11A RASL11B RASSF1 RASSF3 RASSF4 RASSF5 RASSF7
RAVER1 RAVER2 RB1 RB1CC1 RBAK RBAK-RBAKDN RBBP4 RBBP5 RBBP6 RBBP7 RBBP8 RBCK1 RBFA RBFOX2 RBIS RBKS RBL1 RBL2 RBM10 RBM11 RBM12 RBM12B RBM14 RBM15 RBM15B
